Phenotype: Poor head control
Species: Homo sapiens
Database: Human Phenotype Ontology gene annotations
Description: Difficulty to maintain correct position of the head while standing or sitting. Infant head lag is observed when the head seems to flop around or lags posteriorly behind the trunk. Several articles have maintained that head lag should be absent by age 3 to 4 months.
Identifier: HP:0002421
Synonyms: Delay in head control; Delay in head righting; Infant head lag
Parent terms: is a Muscle weakness

Genes with this phenotype in their diseases (251):
- CASK: Early infantile developmental and epileptic encephalopathy (ORPHA:1934, frequent)
- HSD17B10: HSD10 disease, infantile type (ORPHA:391428, occasional)
- FARS2: Autosomal recessive spastic paraplegia type 77 (ORPHA:466722, occasional)
- NGLY1: Alacrimia-choreoathetosis-liver dysfunction syndrome (ORPHA:404454, occasional)
- CLTC: Non-specific early-onset epileptic encephalopathy (ORPHA:442835, occasional)
- ATP6V1A: Non-specific early-onset epileptic encephalopathy (ORPHA:442835, occasional)
- COX18: mitochondrial complex IV deficiency nuclear type 25 (OMIM:621487, 1/1)
- VARS1: neurodevelopmental disorder with microcephaly, seizures, and cortical atrophy (OMIM:617802, 1/2)
- GFM2: Combined oxidative phosphorylation defect type 39 (ORPHA:565624, frequent)
- CDKL5: CDKL5-deficiency disorder (ORPHA:505652, frequent); Early infantile developmental and epileptic encephalopathy (ORPHA:1934, frequent)
- PLP1: Pelizaeus-Merzbacher disease, connatal form (ORPHA:280210, frequent); Pelizaeus-Merzbacher disease, classic form (ORPHA:280219, frequent)
- DDC: Aromatic L-amino acid decarboxylase deficiency (ORPHA:35708, frequent)
- EXOSC3: pontocerebellar hypoplasia type 1B (OMIM:614678)
- MFSD2A: microcephaly 15, primary, autosomal recessive (OMIM:616486, 3/3)
- OPA1: mitochondrial DNA depletion syndrome 14 (OMIM:621481, 1/1)
- SLC1A2: Non-specific early-onset epileptic encephalopathy (ORPHA:442835, occasional)
- GTPBP2: Jaberi-Elahi syndrome (OMIM:617988, 2/4)
- COX4I1: mitochondrial complex IV deficiency, nuclear type 16 (OMIM:619060, 1/2)
- SLC35A2: SLC35A2-congenital disorder of glycosylation (OMIM:300896, 2/3)
- GMPPB: muscular dystrophy-dystroglycanopathy (congenital with brain and eye anomalies), type A14 (OMIM:615350, 2/8); muscular dystrophy-dystroglycanopathy type B14 (OMIM:615351, 2/4); Congenital myasthenic syndrome with glycosylation defect (ORPHA:353327, occasional)
- KCNB1: Non-specific early-onset epileptic encephalopathy (ORPHA:442835, occasional)
- YWHAG: Non-specific early-onset epileptic encephalopathy (ORPHA:442835, occasional)
- GALC: Infantile Krabbe disease (ORPHA:206436, occasional)
- CAMK2B (calcium/calmodulin dependent protein kinase II beta): intellectual developmental disorder, autosomal dominant 54 (OMIM:617799, 1/10)
- MAN2B2: Congenital disorder of glycosylation, type 1EE (OMIM:621140, 1/1)
- NDUFS6: Isolated complex I deficiency (ORPHA:2609, very frequent)
- AP3B2: Non-specific early-onset epileptic encephalopathy (ORPHA:442835, occasional)
- KCNA1: Early infantile developmental and epileptic encephalopathy (ORPHA:1934, frequent)
- SYNJ1: Non-specific early-onset epileptic encephalopathy (ORPHA:442835, occasional)
- TMEM63A: leukodystrophy, hypomyelinating, 19, transient infantile (OMIM:618688, 2/4)
- SUCLG1: mitochondrial DNA depletion syndrome 9 (OMIM:245400, 1/1)
- DHDDS (dehydrodolichyl diphosphate synthase subunit): Non-specific early-onset epileptic encephalopathy (ORPHA:442835, occasional)
- ATP1A3: Non-specific early-onset epileptic encephalopathy (ORPHA:442835, occasional)
- LYRM4: combined oxidative phosphorylation deficiency 19 (OMIM:615595, 1/2)
- WARS2: WARS2-related combined oxidative phosphorylation defect (ORPHA:572798, occasional)
- NADK2: progressive encephalopathy with leukodystrophy due to DECR deficiency (OMIM:616034, 1/1)
- RHOBTB2: Early infantile developmental and epileptic encephalopathy (ORPHA:1934, frequent)
- DALRD3: Non-specific early-onset epileptic encephalopathy (ORPHA:442835, occasional)
- NDUFA11: Isolated complex I deficiency (ORPHA:2609, very frequent)
- NDUFS3: Isolated complex I deficiency (ORPHA:2609, very frequent)
- PARS2: Non-specific early-onset epileptic encephalopathy (ORPHA:442835, occasional)
- CYFIP2: Non-specific early-onset epileptic encephalopathy (ORPHA:442835, occasional)
- MT-ND3: Isolated complex I deficiency (ORPHA:2609, very frequent)
- PSAP: Infantile Krabbe disease (ORPHA:206436, occasional)
- VAMP1: myasthenic syndrome, congenital, 25, presynaptic (OMIM:618323, 1/1)
- NDUFV1: Isolated complex I deficiency (ORPHA:2609, very frequent)
- UBA5: Non-specific early-onset epileptic encephalopathy (ORPHA:442835, occasional)
- EARS2: leukoencephalopathy-thalamus and brainstem anomalies-high lactate syndrome (OMIM:614924, 1/1)
- ASPA: Mild Canavan disease (ORPHA:314918, occasional); Severe Canavan disease (ORPHA:314911, very frequent)
- GABRA2: Non-specific early-onset epileptic encephalopathy (ORPHA:442835, occasional)
- ACTA1: Rigid spine syndrome (ORPHA:97244, frequent); congenital myopathy 2B (OMIM:620265, 7/7); Congenital fiber-type disproportion myopathy (ORPHA:2020, frequent)
- EEF1A2: Non-specific early-onset epileptic encephalopathy (ORPHA:442835, occasional)
- COG8: COG8-congenital disorder of glycosylation (OMIM:611182, 1/1); COG8-CDG (ORPHA:95428, frequent)
- HIVEP2: intellectual developmental disorder, autosomal dominant 43 (OMIM:616977, 1/3)
- UFC1: neurodevelopmental disorder with spasticity and poor growth (OMIM:618076)
- TRIM8: Early infantile developmental and epileptic encephalopathy (ORPHA:1934, frequent)
- SDHA: Isolated succinate-CoQ reductase deficiency (ORPHA:3208, very rare)
- RBSN (rabenosyn, RAB effector): congenital myelofibrosis with anemia, neutropenia, developmental delay, and ocular abnormalities (OMIM:620939, 1/1)
- LGI4: arthrogryposis multiplex congenita 1, neurogenic, with myelin defect (OMIM:617468, 1/1)
- GABBR2: Non-specific early-onset epileptic encephalopathy (ORPHA:442835, occasional); developmental and epileptic encephalopathy, 59 (OMIM:617904, 1/2)
- SYNGAP1: Non-specific early-onset epileptic encephalopathy (ORPHA:442835, occasional)
- MT-ND2: Isolated complex I deficiency (ORPHA:2609, very frequent)
- COL4A2: autosomal recessive brain small vessel disease 2B (OMIM:621414, 1/1)
- SLC25A22: Early infantile developmental and epileptic encephalopathy (ORPHA:1934, frequent)
- SPOUT1: neurodevelopmental disorder with poor growth, seizures, and brain abnormalities (OMIM:621154, 1/1)
- ELP2: intellectual developmental disorder, autosomal recessive 58 (OMIM:617270, 2/2)
- NDUFAF1: Isolated complex I deficiency (ORPHA:2609, very frequent)
- MYPN: Cap myopathy (ORPHA:171881, occasional)
- MYL2: Congenital fiber-type disproportion myopathy (ORPHA:2020, frequent)
- GPHN: sulfite oxidase deficiency due to molybdenum cofactor deficiency type C (OMIM:615501, 1/1)
- CNKSR2: Non-specific early-onset epileptic encephalopathy (ORPHA:442835, occasional)
- ELFN1: Dursun-Ozgul neurodevelopmental syndrome (OMIM:621344, 3/3)
- ITPR1: spinocerebellar ataxia type 29 (OMIM:117360, 4/8); aniridia-cerebellar ataxia-intellectual disability syndrome (OMIM:206700, 5/5)
- NONO: Macrocephaly-intellectual disability-left ventricular non compaction syndrome (ORPHA:466791, frequent)
- FDXR: multiple mitochondrial dysfunctions syndrome 9B (OMIM:620887, 4/4)
- NDUFB3: Isolated complex I deficiency (ORPHA:2609, very frequent)
- NDUFAF2: Isolated complex I deficiency (ORPHA:2609, very frequent)
- NDUFS8: Isolated complex I deficiency (ORPHA:2609, very frequent)
- NACC1: neurodevelopmental disorder with epilepsy, cataracts, feeding difficulties, and delayed brain myelination (OMIM:617393, 2/7)
- GJC2: leukodystrophy, hypomyelinating, 2 (OMIM:608804, 5/5)
- GRIN2A: Early-onset epileptic encephalopathy and intellectual disability due to GRIN2A mutation (ORPHA:289266, frequent)
- MDH2: developmental and epileptic encephalopathy, 51 (OMIM:617339, 3/3)
- RNU2-2: developmental and epileptic encephalopathy 119 (OMIM:621304, 1/1)
- NUS1: Non-specific early-onset epileptic encephalopathy (ORPHA:442835, occasional)
- GRIN2D: Non-specific early-onset epileptic encephalopathy (ORPHA:442835, occasional)
- NDUFAF3: Isolated complex I deficiency (ORPHA:2609, very frequent)
- FOXRED1: Isolated complex I deficiency (ORPHA:2609, very frequent)
- GABRA5: Non-specific early-onset epileptic encephalopathy (ORPHA:442835, occasional)
- CACNA1B: Non-specific early-onset epileptic encephalopathy (ORPHA:442835, occasional)
- NDUFS4: Isolated complex I deficiency (ORPHA:2609, very frequent); mitochondrial complex I deficiency, nuclear type 1 (OMIM:252010)
- SPTBN4: neurodevelopmental disorder with hypotonia, neuropathy, and deafness (OMIM:617519, 6/6)
- CACNA1G: spinocerebellar ataxia 42, early-onset, severe, with neurodevelopmental deficits (OMIM:618087, 1/4)
- AARS1: Non-specific early-onset epileptic encephalopathy (ORPHA:442835, occasional)
- FKBP14: Ehlers-Danlos syndrome, kyphoscoliotic type, 2 (OMIM:614557, 7/7); Kyphoscoliotic Ehlers-Danlos syndrome due to FKBP22 deficiency (ORPHA:300179, very frequent)
- SDHAF1 (succinate dehydrogenase complex assembly factor 1): Isolated succinate-CoQ reductase deficiency (ORPHA:3208, very rare)
- AHCY: hypermethioninemia with deficiency of S-adenosylhomocysteine hydrolase (OMIM:613752, 1/1); S-adenosylhomocysteine hydrolase deficiency (ORPHA:88618, frequent)
- DPM2: Congenital muscular dystrophy with intellectual disability and severe epilepsy (ORPHA:329178, frequent)
- NDUFB11: Isolated complex I deficiency (ORPHA:2609, very frequent)
- SLC38A3: Non-specific early-onset epileptic encephalopathy (ORPHA:442835, occasional)
- GFPT1: Congenital myasthenic syndrome with glycosylation defect (ORPHA:353327, occasional)
- PTS: 6-pyruvoyl-tetrahydropterin synthase deficiency (ORPHA:13, occasional)
- ARX: developmental and epileptic encephalopathy, 1 (OMIM:308350, 1/1); Early infantile developmental and epileptic encephalopathy (ORPHA:1934, frequent)
- COLQ: Synaptic congenital myasthenic syndrome (ORPHA:98915, frequent)
- EXOSC9: pontocerebellar hypoplasia, type 1D (OMIM:618065, 2/3)
- RARS2: pontocerebellar hypoplasia type 6 (OMIM:611523)
- FBXO28: Non-specific early-onset epileptic encephalopathy (ORPHA:442835, occasional)
- PNPT1: Combined oxidative phosphorylation defect type 13 (ORPHA:319514, frequent); combined oxidative phosphorylation defect type 13 (OMIM:614932, 2/2)
- UFSP2: Non-specific early-onset epileptic encephalopathy (ORPHA:442835, occasional)
- SCN1B: Early infantile developmental and epileptic encephalopathy (ORPHA:1934, frequent)
- IFT140: short-rib thoracic dysplasia 9 with or without polydactyly (OMIM:266920, 1/1)
- LMNA (lamin A/C): Congenital muscular dystrophy due to LMNA mutation (ORPHA:157973, very frequent); congenital muscular dystrophy due to LMNA mutation (OMIM:613205, 15/15)
- ESAM: neurodevelopmental disorder with intracranial hemorrhage, seizures, and spasticity (OMIM:620371, 4/4)
- RALGAPA1 (Ral GTPase activating protein catalytic subunit alpha 1): neurodevelopmental disorder with hypotonia, neonatal respiratory insufficiency, and thermodysregulation (OMIM:618797, 4/4)
- NDUFB9: Isolated complex I deficiency (ORPHA:2609, very frequent)
- GABRG2: Non-specific early-onset epileptic encephalopathy (ORPHA:442835, occasional)
- DAGLA: benign paroxysmal tonic upgaze of childhood with ataxia (OMIM:168885, 2/2)
- COL13A1 (collagen type XIII alpha 1 chain): congenital myasthenic syndrome 19 (OMIM:616720, 1/3); Synaptic congenital myasthenic syndrome (ORPHA:98915, frequent)
- GABRB2: Non-specific early-onset epileptic encephalopathy (ORPHA:442835, occasional)
- SLC16A2: Allan-Herndon-Dudley syndrome (ORPHA:59, occasional)
- TRAK1: Non-specific early-onset epileptic encephalopathy (ORPHA:442835, occasional)
- PIGP: developmental and epileptic encephalopathy, 55 (OMIM:617599); Early infantile developmental and epileptic encephalopathy (ORPHA:1934, frequent)
- LGI1: Early infantile developmental and epileptic encephalopathy (ORPHA:1934, frequent)
- PET100: mitochondrial complex IV deficiency, nuclear type 12 (OMIM:619055, 2/10)
- CLP1: Pontocerebellar hypoplasia type 10 (ORPHA:411493, frequent)
- CDK19: Non-specific early-onset epileptic encephalopathy (ORPHA:442835, occasional)
- SPTBN2: spinocerebellar ataxia type 5 (OMIM:600224, 1/1)
- GRIN1: developmental and epileptic encephalopathy 101 (OMIM:619814, 1/1); Early infantile developmental and epileptic encephalopathy (ORPHA:1934, frequent)
- ALG13: ALG13-CDG (ORPHA:324422, occasional)
- GEMIN4: neurodevelopmental disorder with microcephaly, cataracts, and renal abnormalities (OMIM:617913, 1/3)
- NECAP1: Non-specific early-onset epileptic encephalopathy (ORPHA:442835, occasional)
- SCN2A: Early infantile developmental and epileptic encephalopathy (ORPHA:1934, frequent)
- SDHB: mitochondrial complex 2 deficiency, nuclear type 4 (OMIM:619224, 1/1); Isolated succinate-CoQ reductase deficiency (ORPHA:3208, very rare)
- TTN: Classic multiminicore myopathy (ORPHA:324604, frequent)
- INPP5E: Joubert syndrome 1 (OMIM:213300, 1/1)
- VPS50: neurodevelopmental disorder with microcephaly, seizures, and neonatal cholestasis (OMIM:619685, 2/2)
- POMK (protein O-mannose kinase): muscular dystrophy-dystroglycanopathy (congenital with brain and eye anomalies), type a, 12 (OMIM:615249)
- CHRND: congenital myasthenic syndrome 3A (OMIM:616321, 1/1)
- PMPCB: multiple mitochondrial dysfunctions syndrome 6 (OMIM:617954)
- SIK1: Early infantile developmental and epileptic encephalopathy (ORPHA:1934, frequent)
- NDUFB10 (NADH:ubiquinone oxidoreductase subunit B10): Isolated complex I deficiency (ORPHA:2609, very frequent)
- SZT2 (SZT2 subunit of KICSTOR complex): Non-specific early-onset epileptic encephalopathy (ORPHA:442835, occasional)
- TPM2: Cap myopathy (ORPHA:171881, occasional); Congenital fiber-type disproportion myopathy (ORPHA:2020, frequent)
- RARS1: RARS-related autosomal recessive hypomyelinating leukodystrophy (ORPHA:438114, frequent); leukodystrophy, hypomyelinating, 9 (OMIM:616140, 1/4)
- TNNT1: nemaline myopathy 5C, autosomal dominant (OMIM:620389, 1/2)
- BOLA3: multiple mitochondrial dysfunctions syndrome 2 (OMIM:614299)
- HACD1: Congenital fiber-type disproportion myopathy (ORPHA:2020, frequent)
- SLC13A5: Non-specific early-onset epileptic encephalopathy (ORPHA:442835, occasional)
- OSTM1: autosomal recessive osteopetrosis 5 (OMIM:259720, 1/3)
- POLR1A: leukodystrophy, hypomyelinating, 27 (OMIM:620675, 1/1)
- ACTL6B: Non-specific early-onset epileptic encephalopathy (ORPHA:442835, occasional)
- EBF3: hypotonia, ataxia, and delayed development syndrome (OMIM:617330)
- PNKP: Early infantile developmental and epileptic encephalopathy (ORPHA:1934, frequent)
- DEPDC5: Non-specific early-onset epileptic encephalopathy (ORPHA:442835, occasional)
- LAMB2: Synaptic congenital myasthenic syndrome (ORPHA:98915, frequent)
- NEUROD2: Early infantile developmental and epileptic encephalopathy (ORPHA:1934, frequent)
- SLC25A12 (solute carrier family 25 member 12): developmental and epileptic encephalopathy, 39 (OMIM:612949, 2/3)
- SMN1: spinal muscular atrophy, type 1 (OMIM:253300)
- NDUFV2: Isolated complex I deficiency (ORPHA:2609, very frequent)
- MPZ: neuropathy, congenital hypomyelinating, 2 (OMIM:618184)
- GNAO1: neurodevelopmental disorder with involuntary movements (OMIM:617493, 3/4); Early infantile developmental and epileptic encephalopathy (ORPHA:1934, frequent)
- NTRK2: Non-specific early-onset epileptic encephalopathy (ORPHA:442835, occasional)
- ALG14: Congenital myasthenic syndrome with glycosylation defect (ORPHA:353327, occasional)
- PIGF: onychodystrophy, osteodystrophy, impaired intellectual development, and seizures syndrome (OMIM:619356, 1/2)
- TREX1: Aicardi-Goutieres syndrome 1 (OMIM:225750)
- DHFR: constitutional megaloblastic anemia with severe neurologic disease (OMIM:613839)
- ITGA7: Congenital fiber-type disproportion myopathy (ORPHA:2020, frequent)
- SELENON: Classic multiminicore myopathy (ORPHA:324604, frequent); Rigid spine syndrome (ORPHA:97244, frequent); rigid spine muscular dystrophy 1 (OMIM:602771, 10/17); 1 more
- DNM1 (dynamin 1): Non-specific early-onset epileptic encephalopathy (ORPHA:442835, occasional); developmental and epileptic encephalopathy, 31B (OMIM:620352, 1/1)
- SNAP29: CEDNIK syndrome (ORPHA:66631, very frequent); CEDNIK syndrome (OMIM:609528, 7/7)
- SDHD: Isolated succinate-CoQ reductase deficiency (ORPHA:3208, very rare)
- KCNA2: Non-specific early-onset epileptic encephalopathy (ORPHA:442835, occasional)
- ATP7A: Menkes disease (OMIM:309400, 1/1)
- FOXG1: Non-specific early-onset epileptic encephalopathy (ORPHA:442835, occasional)
- MRPS25 (mitochondrial ribosomal protein S25): combined oxidative phosphorylation deficiency 50 (OMIM:619025, 1/1)
- FGF12: Non-specific early-onset epileptic encephalopathy (ORPHA:442835, occasional)
- KCNH5: Non-specific early-onset epileptic encephalopathy (ORPHA:442835, occasional)
- PCLO: pontocerebellar hypoplasia type 3 (OMIM:608027)
- GRM7 (glutamate metabotropic receptor 7): Early infantile developmental and epileptic encephalopathy (ORPHA:1934, frequent)
- MED16: Guillouet-Gordon syndrome (OMIM:621220, 1/1)
- TRIP4: Congenital muscular dystrophy-respiratory failure-skin abnormalities-joint hyperlaxity syndrome (ORPHA:486815, frequent)
- CACNA1A: Non-specific early-onset epileptic encephalopathy (ORPHA:442835, occasional)
- TIMMDC1: Isolated complex I deficiency (ORPHA:2609, very frequent)
- ALG2: Congenital myasthenic syndrome with glycosylation defect (ORPHA:353327, occasional)
- GNB5: GNB5-related intellectual disability-cardiac arrhythmia syndrome (ORPHA:542306, occasional)
- IFIH1: Aicardi-Goutieres syndrome 7 (OMIM:615846, 1/5)
- PAFAH1B1 (platelet activating factor acetylhydrolase 1b regulatory subunit 1): Lissencephaly due to LIS1 mutation (ORPHA:95232, frequent)
- NDUFA6: Isolated complex I deficiency (ORPHA:2609, very frequent)
- CELF2: developmental and epileptic encephalopathy 97 (OMIM:619561, 2/4); Non-specific early-onset epileptic encephalopathy (ORPHA:442835, occasional)
- PACS2: Non-specific early-onset epileptic encephalopathy (ORPHA:442835, occasional)
- FKRP: muscular dystrophy-dystroglycanopathy (congenital with brain and eye anomalies), type A5 (OMIM:613153, 1/1)
- MAP3K20: Congenital fiber-type disproportion myopathy (ORPHA:2020, frequent)
- ADCY5: neurodevelopmental disorder with hyperkinetic movements and dyskinesia (OMIM:619651, 2/2)
- NDUFA1: Isolated complex I deficiency (ORPHA:2609, very frequent)
- NDUFAF8: Isolated complex I deficiency (ORPHA:2609, very frequent)
- HPRT1: Lesch-Nyhan syndrome (OMIM:300322, 1/1)
- DAG1: Muscle-eye-brain disease with bilateral multicystic leucodystrophy (ORPHA:370997, frequent); muscular dystrophy-dystroglycanopathy (congenital with brain and eye anomalies), type A9 (OMIM:616538, 2/2)
- NDUFA10 (NADH:ubiquinone oxidoreductase subunit A10): mitochondrial complex I deficiency, nuclear type 22 (OMIM:618243, 1/1)
- PIEZO2 (piezo type mechanosensitive ion channel component 2): arthrogryposis, distal, with impaired proprioception and touch (OMIM:617146)
- HSPD1: leukodystrophy, hypomyelinating, 4 (OMIM:612233, 10/10)
- MYH7: Classic multiminicore myopathy (ORPHA:324604, frequent)
- CACNA1E: Early infantile developmental and epileptic encephalopathy (ORPHA:1934, frequent)
- FH: Fumaric aciduria (ORPHA:24, occasional)
- MICOS13: combined oxidative phosphorylation deficiency 37 (OMIM:618329, 1/1)
- NDUFS7: Isolated complex I deficiency (ORPHA:2609, very frequent)
- GNPTAB: mucolipidosis type II (OMIM:252500, 1/7)
- DHX16: neuromuscular disease and ocular or auditory anomalies with or without seizures (OMIM:618733, 1/4)
- NDUFA8: mitochondrial complex I deficiency, nuclear type 37 (OMIM:619272, 1/1)
- FBXL4: mitochondrial DNA depletion syndrome 13 (OMIM:615471, 4/4)
- CPLX1: developmental and epileptic encephalopathy, 63 (OMIM:617976, 1/3)
- SLC32A1: Early infantile developmental and epileptic encephalopathy (ORPHA:1934, frequent)
- NDUFS2: Isolated complex I deficiency (ORPHA:2609, very frequent)
- PHACTR1: developmental and epileptic encephalopathy, 70 (OMIM:618298, 2/2)
- DPAGT1: Congenital myasthenic syndrome with glycosylation defect (ORPHA:353327, occasional)
- FHL1: myopathy, reducing body, X-linked, early-onset, severe (OMIM:300717, 1/2)
- NDUFAF5 (NADH:ubiquinone oxidoreductase complex assembly factor 5): Isolated complex I deficiency (ORPHA:2609, very frequent)
- CHRNB1: congenital myasthenic syndrome 2A (OMIM:616313, 1/1)
- SCN1A: Non-specific early-onset epileptic encephalopathy (ORPHA:442835, occasional)
- CAMLG: congenital disorder of glycosylation, type IIz (OMIM:620201, 1/1)
- FZR1: Non-specific early-onset epileptic encephalopathy (ORPHA:442835, occasional)
- NDUFA9: Isolated complex I deficiency (ORPHA:2609, very frequent)
- MDGA2: Non-specific early-onset epileptic encephalopathy (ORPHA:442835, occasional)
- PIGA: multiple congenital anomalies-hypotonia-seizures syndrome 2 (OMIM:300868, 2/2)
- HCN1: Non-specific early-onset epileptic encephalopathy (ORPHA:442835, occasional)
- SLC18A2 (solute carrier family 18 member A2): Brain dopamine-serotonin vesicular transport disease (ORPHA:352649, very frequent); brain dopamine-serotonin vesicular transport disease (OMIM:618049, 1/1)
- CACNA2D1: developmental and epileptic encephalopathy 110 (OMIM:620149, 2/2); Non-specific early-onset epileptic encephalopathy (ORPHA:442835, occasional)
- ZNF526: Dentici-Novelli neurodevelopmental syndrome (OMIM:619877, 4/5)
- HEXA: Tay-Sachs disease (OMIM:272800)
- PIGQ: developmental and epileptic encephalopathy, 77 (OMIM:618548, 1/1); Early infantile developmental and epileptic encephalopathy (ORPHA:1934, frequent)
- NDE1: NDE1-related microhydranencephaly (OMIM:605013, 2/2)
- MEGF10: MEGF10-related myopathy (OMIM:614399, 6/6)
- TPM3: Cap myopathy (ORPHA:171881, occasional); Congenital fiber-type disproportion myopathy (ORPHA:2020, frequent)
- MT-ND1: Isolated complex I deficiency (ORPHA:2609, very frequent)
- SLC5A6: neurodegeneration, infantile-onset, biotin-responsive (OMIM:618973, 1/1)
- SCN8A: Non-specific early-onset epileptic encephalopathy (ORPHA:442835, occasional)
- NDUFS1: Isolated complex I deficiency (ORPHA:2609, very frequent)
- SLC39A8 (solute carrier family 39 member 8): SLC39A8-CDG (OMIM:616721, 8/8); SLC39A8-CDG (ORPHA:468699, frequent)
- SCN3A: Non-specific early-onset epileptic encephalopathy (ORPHA:442835, occasional)
- NDUFAF4: Isolated complex I deficiency (ORPHA:2609, very frequent)
- NUBPL: Isolated complex I deficiency (ORPHA:2609, very frequent)
- ATP1A2: Non-specific early-onset epileptic encephalopathy (ORPHA:442835, occasional)
- PPP3CA: Non-specific early-onset epileptic encephalopathy (ORPHA:442835, occasional)
- AHDC1: AHDC1-related intellectual disability - obstructive sleep apnea - mild dysmorphism syndrome (OMIM:615829, 1/1)
- NDUFA13: mitochondrial complex I deficiency, nuclear type 28 (OMIM:618249, 1/2)
- IREB2: neurodegeneration, early-onset, with choreoathetoid movements and microcytic anemia (OMIM:618451, 1/1)
- DMXL2: Early infantile developmental and epileptic encephalopathy (ORPHA:1934, frequent)
- INPP4A: neurodevelopmental disorder with growth impairment, quadriparesis, and poor or absent speech (OMIM:621354, 1/1)
- AP3D1: Hermansky-Pudlak syndrome 10 (OMIM:617050, 1/1)
- TMEM126B: Isolated complex I deficiency (ORPHA:2609, very frequent)
- ADNP: ADNP-related multiple congenital anomalies - intellectual disability - autism spectrum disorder (OMIM:615873, 1/10)
- KCNC2: Non-specific early-onset epileptic encephalopathy (ORPHA:442835, occasional); developmental and epileptic encephalopathy 103 (OMIM:619913, 1/1)
- GM2A: Tay-Sachs disease AB variant (OMIM:272750)
